# oligosaccharyltransferase complex binding

Organism: Sus scrofa
Source: Gene Ontology annotations
Aspect: molecular function
Evidence codes: IBA biological aspect of ancestor

Binding to an oligosaccharyltransferase complex.

Genes annotated directly (3):
- A0A5G2R6L0: enables, IBA
- A0A287AK90: enables, IBA
- TMEM258 (transmembrane protein 258): enables, IBA

Identifier: GO:0062062
Parent terms: is a protein-containing complex binding
